Organism: Saccharomyces cerevisiae S288C
Source: Gene Ontology annotations
Aspect: molecular function
Evidence codes: IBA biological aspect of ancestor; IDA direct assay; IEA electronic annotation; IGI genetic interaction; IMP mutant phenotype; ISS sequence or structural similarity

Genes annotated directly (6):
- EPS1: enables, IMP PMID:11157982; IEA; IBA
- EUG1: enables, IGI with PDI1 PMID:11157982; IMP PMID:11157982; IDA PMID:16002399; IEA; 2 more
- MIA40 (Mia40p): enables, IDA PMID:25451030
- MPD1: enables, IGI with PDI1 PMID:11157982; IMP PMID:11157982; IDA PMID:16002399; IEA; 1 more
- MPD2: enables, IGI with PDI1 PMID:11157982; IMP PMID:11157982; IDA PMID:16002399; IEA; 2 more
- PDI1: enables, IMP PMID:11157982; IDA PMID:16002399; IDA PMID:16413482; IEA; 1 more

GO term: protein disulfide isomerase activity
Catalysis of the rearrangement of both intrachain and interchain disulfide bonds in proteins.
Identifier: GO:0003756
Synonyms: disulphide bond formation; protein disulfide-isomerase; protein disulphide isomerase activity; protein thiol-disulfide exchange; protein thiol-disulphide exchange
Parent terms: is a intramolecular oxidoreductase activity, transposing S-S bonds; is a catalytic activity, acting on a protein
